# glial cell differentiation

Organism: Danio rerio
Source: ZFIN single-gene phenotypes, by affected structure or process
Aspect: biological process

The process in which a relatively unspecialized cell acquires the specialized features of a glial cell.

Genes whose perturbation gives this phenotype (2):
- col15a1b (collagen, type XV, alpha 1b): (decreased occurrence) mi2001Tg + MO1-col15a1b ZDB-PUB-100621-18
- prpf31 (PRP31 pre-mRNA processing factor 31 homolog (yeast)): (disrupted) prpf31<hzu12/hzu12> ZDB-PUB-210123-13

Further genes annotated to more specific terms (49):
cdc73 unm_t30846 slc7a7 unm_t31164 sec63 nkx2.2a lpin1a notch3 sulf1 enpp2 fzd8a nrg1 unm_t31474 leo1 unm_t31477 hmgcs1 gli2b adgrg6 unm_t30791 pgap3 olig2 fgf16 adgrg1 unm_t31018 gpr17
sox10 eif2b3 ndrg4 prnprs3 vps11 pes1 rest unm_t31090 unm_t31019 disc1 pard3ab bace1 rraga abhd12 nlrc3l spi1b smo tuba8l3 unm_t30900 etfa slc25a17 lamtor4 unm_t31476 unm_t31017

Identifier: GO:0010001
Synonyms: glia cell differentiation; neuroglia differentiation
Parent terms: is a cell differentiation; part of gliogenesis
Child terms with annotated genes: microglia differentiation (6); Schwann cell differentiation (11); glial cell fate commitment (4); glial cell development (38); astrocyte differentiation (11); oligodendrocyte differentiation (26); lateral line nerve glial cell differentiation (6)
